Organism: Homo sapiens
Source: DSigDB
Evidence: PubChem bioassay activity

Targets (3):
- DRD3 (dopamine receptor D3)
- TDP1 (tyrosyl-DNA phosphodiesterase 1): Potency 14.9631 uM; Potency 26.6086 uM
- DRD1 (dopamine receptor D1): Potency 3.2643 uM

Compound: dobutamine
